TG(15:0/20:2n6/20:3(5Z,8Z,11Z))
Homo sapiens, Harmonizome dataset HMDB Metabolites of Enzymes

Link: http://www.hmdb.ca/metabolites/HMDB43464
Set type: metabolite
Association: protein-metabolite associations by manual literature curation
Measurement: association by literature curation

Genes (34):
- APOA4 (apolipoprotein A4)
- LIPG (lipase G, endothelial type)
- APOC3 (apolipoprotein C3)
- DGAT2 (diacylglycerol O-acyltransferase 2)
- P4HB (prolyl 4-hydroxylase subunit beta)
- MOGAT1 (monoacylglycerol O-acyltransferase 1)
- PNPLA3 (patatin like domain 3, 1-acylglycerol-3-phosphate O-acyltransferase)
- CPT1B (carnitine palmitoyltransferase 1B)
- SLC27A1 (solute carrier family 27 member 1)
- PNPLA4 (patatin like domain 4, phospholipase and triacylglycerol lipase)
- CPT1A (carnitine palmitoyltransferase 1A)
- LPL (lipoprotein lipase)
- CPT2 (carnitine palmitoyltransferase 2)
- CES1 (carboxylesterase 1)
- APOB (apolipoprotein B)
- APOA5 (apolipoprotein A5)
- MOGAT2 (monoacylglycerol O-acyltransferase 2)
- PNLIPRP1 (pancreatic lipase related protein 1)
- MGLL (monoglyceride lipase)
- PNLIPRP2 (pancreatic lipase related protein 2 (gene/pseudogene))
- PLB1 (phospholipase B1)
- CD36 (CD36 molecule (CD36 blood group))
- PNLIP (pancreatic lipase)
- LIPF (lipase F, gastric type)
- LIPE (lipase E, hormone sensitive type)
- CETP (cholesteryl ester transfer protein)
- CEL (carboxyl ester lipase)
- DGAT1 (diacylglycerol O-acyltransferase 1)
- MOGAT3 (monoacylglycerol O-acyltransferase 3)
- LIPC (lipase C, hepatic type)
- MTTP (microsomal triglyceride transfer protein)
- APOE (apolipoprotein E)
- APOA1 (apolipoprotein A1)
- LIPA (lipase A, lysosomal acid type)
